Organism: Homo sapiens
Source: Harmonizome dataset GO Biological Process Annotations 2015
Set type: biological process

Genes (1914):
A2M, AARS1, ABI1, ABL1, ACADVL, ACE, ACER2, ACO1, ACSL1, ACVR1, ACVR1B, ACVR1C, ACVR2A, ACVR2B, ACVRL1, ADAM17, ADAM8, ADAM9, ADAR, ADARB1, ADCY1, ADCY2, ADCY3, ADCY4, ADCY5,
ADCY6, ADCY7, ADCY8, ADCY9, ADCYAP1, ADD1, ADIPOQ, ADORA1, ADORA2B, ADRA2A, ADRA2B, ADRA2C, ADRB2, ADRM1, AFAP1L2, AGO1, AGO2, AGO3, AGO4, AGT, AGTR1, AHRR, AHSG, AIDA, AIF1,
AIFM1, AIM2, AIMP2, AIRE, AJUBA, AKAP13, AKAP9, AKIRIN2, AKT1, AKT1S1, AKT2, AKTIP, ALK, ALOX12, ALS2, AMBP, ANAPC1, ANAPC10, ANAPC11, ANAPC2, ANAPC4, ANAPC5, ANAPC7, ANG, ANGPT1,
ANGPT4, ANKLE2, ANKRD54, ANOS1, ANP32B, ANXA2, APAF1, APC, APLP1, APLP2, APOA1, APOE, APP, AQP1, ARAF, ARFGAP1, ARFGEF1, ARHGEF2, ARID5A, ARL2BP, ARL6IP5, ARNT, ARR3, ARRB1, ARRB2,
ARRDC3, ARRDC4, ASNS, ASPH, ASXL2, ATF3, ATF4, ATF6, ATG10, ATG14, ATG5, ATG7, ATM, ATP2B4, ATP5IF1, ATP6V0D1, ATRAID, ATXN2, AURKA, AURKAIP1, AVP, AVPI1, AVPR2, AXIN1, AXIN2,
BAD, BAG4, BAG5, BAG6, BAK1, BANK1, BARHL2, BAX, BBS7, BCAP31, BCAR3, BCCIP, BCL10, BCL2, BCL2L10, BCL2L11, BCL2L12, BCL2L13, BCL3, BCL6, BCOR, BDKRB1, BDKRB2, BDNF, BEX3,
BID, BIRC2, BIRC3, BIRC5, BIRC6, BIRC7, BIRC8, BLM, BMP10, BMP15, BMP2, BMP3, BMP4, BMP5, BMP6, BMP7, BMP8A, BMP8B, BMPER, BMPR1A, BMPR2, BOK, BOLL, BRAF, BRCA1,
BRD4, BRD7, BRMS1, BST2, BTG2, BTRC, BUB1, BUB1B, BUB3, C1QBP, C1QTNF2, C3, C5, C5AR1, CAB39, CACTIN, CACUL1, CALCA, CALR, CAMK1, CAMK2D, CAMK2N1, CAMK2N2, CAMKK2, CAMP,
CAPN3, CAPRIN1, CAPRIN2, CARD10, CARD14, CARD16, CARD17P, CARD18, CARD8, CARTPT, CASC3, CASP1, CASP10, CASP14, CASP2, CASP3, CASP7, CASP8, CASP8AP2, CASP9, CAST, CAV1, CAV3, CBLC, CCAR2,
CCDC22, CCDC88A, CCDC88C, CCK, CCL19, CCL2, CCL21, CCL5, CCN1, CCN2, CCNA1, CCNA2, CCNB1, CCNB2, CCNB3, CCNC, CCND1, CCND2, CCND3, CCNE1, CCNE2, CCNG1, CCNH, CCNK, CCNL1,
CCNL2, CCNQ, CCNT1, CCNT2, CCNY, CCNYL1, CCR7, CD109, CD24, CD27, CD28, CD300A, CD36, CD3E, CD4, CD40, CD44, CD74, CD80, CD81, CDC14B, CDC16, CDC20, CDC23, CDC25A,
CDC25B, CDC25C, CDC26, CDC27, CDC37, CDC42, CDC6, CDCA2, CDK1, CDK12, CDK2, CDK2AP1, CDK4, CDK5, CDK5R1, CDK5R2, CDK5RAP1, CDK5RAP3, CDK7, CDK9, CDKN1A, CDKN1B, CDKN1C, CDKN2A, CDKN2B,
CDKN2C, CDKN2D, CDKN3, CDON, CEBPA, CELF1, CELF4, CEMIP, CENPE, CENPF, CEP43, CFLAR, CHEK1, CHI3L1, CHORDC1, CHP1, CHRNA3, CIB1, CIDEB, CIRBP, CISH, CKS1B, CKS2, CLCF1, CLIP3,
CLN3, CLN6, CLN8, CLPX, CLSPN, CLU, CNEP1R1, CNKSR3, CNOT1, CNOT10, CNOT11, CNOT2, CNOT3, CNOT6, CNOT6L, CNOT7, CNOT8, CNOT9, CNPPD1, CNTF, COA3, COA8, COL28A1, COL4A3, COL6A3,
COL7A1, COMMD1, COP1, COPS8, CPAMD8, CPEB1, CPEB2, CPEB3, CR1, CRADD, CRB2, CREBL2, CRH, CRIM1, CRIPAK, CRIPTO, CRK, CRKL, CRLF1, CRTAP, CRY1, CRYAB, CSF1, CSF1R, CSF2,
CSF3, CSK, CSNK1D, CSNK2A1, CSNK2A2, CSNK2B, CSPG4, CST1, CST11, CST2, CST3, CST4, CST5, CST6, CST7, CST8, CST9, CST9L, CSTA, CSTB, CSTL1, CTBP1, CTCF, CTCFL, CTDSP1,
CTDSP2, CTDSPL, CTF1, CTIF, CTNNB1, CTR9, CTSC, CTSH, CUL1, CUL3, CUL7, CXCL10, CXCL8, CXCR4, CXXC1, CYCS, CYFIP2, DAB1, DAB2, DAB2IP, DAP, DAPK1, DAPK3, DAXX, DAZ1,
DAZL, DBF4B, DBNDD2, DBNL, DCTN1, DDIT3, DDIT4, DDR2, DDRGK1, DDX1, DDX11, DDX25, DDX3X, DEPTOR, DHCR24, DIABLO, DIO2, DIRAS1, DIRAS2, DIRAS3, DISC1, DKK1, DLC1, DLG1, DLGAP5,
DMD, DMRTC2, DMTN, DNAAF4, DNAJA1, DNAJB11, DNAJB6, DNAJB9, DNAJC1, DNAJC10, DNAJC3, DNMT1, DNMT3B, DOCK7, DOK7, DPEP1, DPPA2, DRD2, DRD4, DTD1, DTD2, DTHD1, DUS2, DUSP1, DUSP10,
DUSP14, DUSP16, DUSP18, DUSP19, DUSP2, DUSP21, DUSP22, DUSP26, DUSP3, DUSP4, DUSP5, DUSP6, DUSP7, DUSP8, DUSP9, DVL1, DVL2, DVL3, DYNAP, DYRK1A, ECM1, ECT2, EDEM1, EDN1, EDN3,
EDNRA, EDNRB, EED, EEF2, EEFSEC, EFNA1, EFNA5, EGF, EGFR, EGLN3, EGR1, EHD4, EID1, EIF1, EIF1B, EIF2A, EIF2AK1, EIF2AK2, EIF2AK3, EIF2AK4, EIF2B1, EIF2B2, EIF2B3, EIF2B4, EIF2B5,
EIF2S1, EIF3A, EIF3B, EIF3C, EIF3CL, EIF3D, EIF3E, EIF3F, EIF3G, EIF3H, EIF3I, EIF3J, EIF3K, EIF3L, EIF3M, EIF4A2, EIF4A3, EIF4B, EIF4E, EIF4E1B, EIF4E2, EIF4E3, EIF4EBP1, EIF4EBP2, EIF4EBP3,
EIF4G1, EIF4G2, EIF4G3, EIF4H, EIF5, EIF5A, EIF5A2, EIF5AL1, EIF5B, ELANE, ELAVL1, ELP1, ELP3, ELP4, EMP2, ENC1, ENG, ENPP1, EP300, EPGN, EPHA1, EPHA4, EPHA7, EPO, EPRS1,
ERBB2, ERBB3, ERBB4, ERCC6, EREG, ERN1, ERP29, ERRFI1, ESPL1, ETF1, EXTL3, EZH2, F2, F2R, F3, FABP1, FABP4, FADD, FAF1, FAM162A, FANCI, FAS, FASLG, FBH1, FBLN1,
FBXL5, FBXO2, FBXO22, FBXO5, FBXO7, FBXW11, FBXW7, FCER1A, FECH, FEM1A, FEM1B, FER, FETUB, FGF1, FGF10, FGF13, FGF16, FGF18, FGF19, FGF2, FGF4, FGF7, FGFR1, FGFR3, FGFR4,
FGR, FHIT, FIS1, FIZ1, FKBP14, FKBP1A, FKTN, FLCN, FLT1, FLT3, FLT3LG, FLT4, FMR1, FN1, FNDC1, FNIP1, FNIP2, FNTA, FOXL2, FOXO3, FOXP3, FPR1, FRS2, FURIN, FXR1,
FXR2, FZD1, FZD10, FZD4, FZD5, FZD8, FZR1, G6PD, GAB1, GABARAPL2, GADD45A, GADD45B, GADD45G, GAPDH, GAS6, GATA1, GATA2, GATA3, GATC, GBA1, GCG, GCLC, GCN1, GDF1, GDF10,
GDF11, GDF15, GDF2, GDF3, GDF5, GDF6, GDF7, GDF9, GFI1B, GFPT1, GFRA2, GH1, GHR, GHRL, GIGYF2, GIPC1, GLMN, GMFB, GMFG, GNA12, GNAI2, GNAQ, GNG3, GOSR2, GPC3,
GPD1L, GPER1, GPI, GPLD1, GPRC5B, GPS1, GPS2, GPX1, GRB7, GREM1, GRM1, GRM4, GRM5, GSK3A, GSK3B, GSN, GSTP1, GTF2H1, GTPBP4, GUF1, H1-5, HACD3, HAX1, HDAC2, HDAC3,
HDAC4, HDAC5, HDAC6, HDGF, HERC5, HERPUD1, HES1, HES5, HEXIM1, HEXIM2, HFE, HGF, HGS, HHATL, HHEX, HIP1, HIPK2, HIPK3, HMG20B, HMGB1, HMGCR, HMSD, HNRNPD, HPX, HRAS,
HRC, HRG, HSP90AB1, HSP90B1, HSPA2, HSPA5, HSPB1, HSPBP1, HSPD1, HSPE1, HTR2A, HTR2B, HTRA2, HUS1, HYAL2, HYOU1, IARS1, IARS2, IBTK, ICAM1, IDE, IFI16, IFI27, IFI6, IFNA10,
IFNA14, IFNA16, IFNA17, IFNA2, IFNA21, IFNA4, IFNA5, IFNA6, IFNA7, IFNA8, IFNB1, IFNE, IFNG, IFNK, IFNL1, IFNW1, IFT54, IFT57, IGBP1, IGF1, IGF1R, IGF2, IGF2BP1, IGF2BP2, IGF2BP3,
IGFBP1, IGFBP3, IGFBP5, IKBKG, IL10, IL11, IL12A, IL12B, IL13, IL15, IL18, IL1B, IL1RN, IL2, IL20, IL21, IL22RA2, IL23A, IL23R, IL24, IL3, IL31RA, IL33, IL34, IL4,
IL5, IL6, IL6R, IL6ST, ILF3, ILK, IMP3, IMPACT, INCA1, INHA, INHBA, INHBB, INHBC, INHBE, INPP5J, INPP5K, INS, INSM1, INSR, INTS1, IQGAP1, IQGAP3, IRAK1, IRAK2, IRAK3,
IREB2, ISG15, ISL1, IST1, ITCH, ITGA1, ITGA2, ITGA5, ITGB1, ITGB1BP1, ITGB2, ITGB3, ITIH1, ITIH2, ITIH3, ITIH4, ITIH5, ITIH6, ITLN1, IWS1, JAK2, JARID2, JDP2, JTB, JUN,
KAT2B, KAT5, KCNE2, KDELR3, KDM1A, KDM3A, KDM5A, KDR, KEAP1, KHDRBS1, KIDINS220, KIF14, KIRREL1, KIRREL2, KISS1R, KIT, KITLG, KLF15, KLF4, KLHDC3, KLHL22, KLHL25, KMT2A, KMT2B, KNDC1,
KNG1, KRAS, KRT17, LACRT, LAMTOR2, LAMTOR5, LARP1, LARP4B, LARP6, LARS1, LARS2, LAT, LATS1, LATS2, LAX1, LCK, LCN1, LCP2, LDLRAD4, LEF1, LEFTY1, LEFTY2, LEP, LIF, LIMK1,
LIN28A, LMNA, LPAR1, LPAR2, LPAR3, LPIN1, LRP4, LRP5, LRP6, LRP8, LRPPRC, LRRK1, LRRK2, LRRN3, LSM14A, LSM14B, LTF, LXN, LYN, MACROH2A1, MAD1L1, MAD2L1, MAD2L2, MADD, MAGEC2,
MAGED1, MAGI3, MAGOH, MALSU1, MALT1, MAP2K1, MAP2K2, MAP2K3, MAP2K4, MAP2K5, MAP2K6, MAP2K7, MAP3K1, MAP3K10, MAP3K11, MAP3K12, MAP3K13, MAP3K14, MAP3K15, MAP3K19, MAP3K2, MAP3K20, MAP3K21, MAP3K3, MAP3K4,
MAP3K5, MAP3K6, MAP3K7, MAP3K8, MAP3K9, MAP4K1, MAP4K2, MAP4K5, MAPK1, MAPK10, MAPK11, MAPK12, MAPK14, MAPK15, MAPK3, MAPK8, MAPK8IP1, MAPK8IP3, MAPK9, MAPKAPK2, MAPKAPK3, MAPKAPK5, MAPRE3, MARK2, MAS1,
MAVS, MBIP, MBTPS1, MBTPS2, MDFI, MDFIC, MDM2, MECP2, MEF2C, MEFV, MEN1, MET, METAP1, MICAL1, MIF, MIF4GD, MKNK1, MKNK2, MLLT1, MLST8, MLXIPL, MMD, MMD2, MMP14, MMP9,
MNAT1, MOB2, MOS, MPV17L2, MRE11, MRTFA, MST1R, MSTN, MT3, MTA1, MTCH1, MTF2, MTG1, MTG2, MTHFR, MTIF2, MTOR, MTPN, MTRF1, MUC1, MUC20, MUL1, MUSK, MVP, MYADM,
MYB, MYC, MYDGF, MYLIP, MYOCD, N4BP1, NAIP, NANOS1, NANOS2, NANOS3, NAP1L2, NBN, NCBP1, NCBP2, NCK1, NCK2, NCKAP1L, NCOR1, NDFIP1, NDFIP2, NDUFA13, NDUFS4, NEK1, NEK10, NEK5,
NEK6, NELL1, NEURL1, NF1, NF2, NFE2, NFKB1, NFKBIA, NGDN, NGF, NHERF1, NHLRC1, NIBAN1, NIPBL, NKD2, NKX3-1, NLE1, NLRC3, NLRC4, NLRP1, NLRP12, NLRP2, NLRP3, NOC2L, NOD1,
NOD2, NODAL, NOG, NOL3, NOS1, NOS1AP, NOX4, NPFFR2, NPM1, NPTN, NR1H2, NR1H3, NR2F2, NRAS, NRDC, NRG1, NRG3, NRK, NRP1, NSMCE2, NSMCE3, NSMF, NSUN4, NTF3, NTRK1,
NTRK2, NTRK3, NUB1, NUP62, NUPR1, NXN, OGA, OGFOD1, OGT, OPHN1, OPRD1, OPRPN, OSBPL7, OSM, OTUB1, P2RX1, P2RX7, P2RY1, P3H1, PA2G4, PABPC1, PACSIN3, PADI6, PAF1, PAIP1,
PAIP2, PAIP2B, PAK1, PAK2, PAK3, PAPLN, PAQR3, PARD3, PARK7, PARP10, PARP16, PASK, PATL2, PAX2, PAX5, PAX6, PAX7, PAXBP1, PAXIP1, PBK, PBLD, PCID2, PCOLCE, PCOLCE2, PCSK1N,
PCSK9, PDCD10, PDCD2, PDCD4, PDCD5, PDCD6, PDCL, PDCL3, PDE4D, PDE5A, PDE6G, PDE6H, PDGFA, PDGFB, PDGFC, PDGFD, PDGFRB, PDIA5, PDIA6, PDPK1, PEBP1, PELI1, PELI2, PELI3, PER1,
PER2, PERP, PFN2, PHF1, PHF19, PHIP, PI15, PI16, PI3, PIAS1, PIAS3, PIAS4, PICALM, PID1, PIDD1, PIK3CA, PIK3CB, PIK3CG, PIK3R5, PIK3R6, PILRB, PIN1, PINK1, PIWIL1, PIWIL2,
PIWIL3, PIWIL4, PKD1, PKD2, PKIA, PKIB, PKIG, PKMYT1, PKN1, PLA2G10, PLA2G1B, PLA2G6, PLAT, PLAUR, PLCE1, PLCG1, PLCL1, PLCL2, PLK1, PLK2, PLK3, PLPP3, PLXNB2, PMAIP1, PMEPA1,
PML, POLDIP3, POLR2D, POLR2G, POR, PPARG, PPARGC1A, PPEF2, PPIB, PPIL4, PPM1E, PPM1F, PPP1R15A, PPP1R16B, PPP1R1A, PPP1R1B, PPP1R1C, PPP1R7, PPP1R9B, PPP2CA, PPP2R1A, PPP2R3C, PPP2R5A, PPP2R5B, PRDX3,
PRDX5, PREB, PRELID1, PRG3, PRICKLE1, PRKAA1, PRKAB1, PRKAB2, PRKACA, PRKACB, PRKACG, PRKAG1, PRKAG2, PRKAR1A, PRKAR1B, PRKAR2A, PRKAR2B, PRKCA, PRKCD, PRKCE, PRKCG, PRKCZ, PRKD1, PRKD2, PRKDC,
PRKN, PRKRIP1, PRLR, PRMT3, PRNP, PROK1, PROK2, PROM2, PROS1, PROX1, PRR16, PRR5, PRR5L, PSEN1, PSEN2, PSMA1, PSMA2, PSMA3, PSMA4, PSMA5, PSMA6, PSMA7, PSMA8, PSMB1, PSMB10,
PSMB11, PSMB2, PSMB3, PSMB4, PSMB5, PSMB6, PSMB7, PSMB8, PSMB9, PSMC1, PSMC2, PSMC3, PSMC4, PSMC5, PSMC6, PSMD1, PSMD10, PSMD11, PSMD12, PSMD13, PSMD14, PSMD2, PSMD3, PSMD4, PSMD5,
PSMD6, PSMD7, PSMD8, PSMD9, PSME1, PSME2, PSME3, PSME4, PSMF1, PSMG2, PSRC1, PSTK, PTCD3, PTEN, PTK2, PTK2B, PTK6, PTPA, PTPN1, PTPN11, PTPN2, PTPN3, PTPN6, PTPRC, PTPRJ,
PTTG1, PUM1, PUM2, PUM3, PURA, PXN, PYCARD, PYDC1, PYGO2, PYM1, QKI, R3HDML, RAB23, RABGEF1, RAC1, RACK1, RAD23A, RAD23B, RAD50, RAF1, RAG1, RALB, RAMP1, RAP1A, RAP2A,
RAP2B, RAP2C, RAPGEF1, RAPGEF2, RAPGEF3, RAPGEF4, RARA, RARRES2, RASD2, RASGRP1, RASSF5, RB1, RB1CC1, RBM3, RBM4, RBM4B, RBM8A, RBMS3, RBPMS, RCHY1, RECK, RELN, RENBP, REST, RFFL,
RGCC, RGP1, RGS14, RGS2, RGS3, RGS4, RHBDF1, RIC1, RICTOR, RIDA, RIPK1, RIPK2, RIPK3, RNF111, RNF139, RNF180, RNF20, RNF34, RNF40, ROBO1, ROPN1L, RPL13A, RPL38, RPS14, RPS27A,
RPS27L, RPS3, RPS4X, RPS5, RPS6KA1, RPS6KA2, RPS6KA3, RPS6KA4, RPS6KA5, RPS6KA6, RPS6KB1, RPS6KB2, RPS9, RPTOR, RSPO1, RTF1, RUVBL2, RWDD3, RXRA, S100A12, S100A8, S100A9, S1PR2, SAA1, SAMD4A,
SAMSN1, SARNP, SART3, SASH1, SBK2, SDC4, SEC31A, SECISBP2, SELENOT, SEMA4D, SEMA7A, SENP1, SENP2, SEPSECS, SEPTIN4, SERP1, SERPINA1, SERPINA10, SERPINA11, SERPINA12, SERPINA3, SERPINA4, SERPINA5, SERPINA6, SERPINA7,
SERPINA9, SERPINB1, SERPINB10, SERPINB11, SERPINB12, SERPINB13, SERPINB2, SERPINB3, SERPINB4, SERPINB5, SERPINB6, SERPINB7, SERPINB8, SERPINB9, SERPINC1, SERPIND1, SERPINE1, SERPINE2, SERPINE3, SERPINF1, SERPINF2, SERPING1, SERPINH1, SERPINI1, SERPINI2,
SERTAD1, SESN2, SET, SFN, SFRP1, SFRP2, SFRP5, SH3BP5, SH3D19, SH3RF1, SHC1, SHC2, SHH, SIAH2, SIN3A, SIRT1, SIRT2, SKI, SKIC8, SKP1, SLC11A1, SLC27A1, SLC51B, SLIT2, SLPI,
SMAD3, SMAD4, SMAD6, SMAD7, SMC5, SMG8, SMPD1, SMURF1, SMYD3, SNAI2, SNCA, SNF8, SNTA1, SNW1, SNX25, SNX3, SNX33, SNX6, SNX9, SOCS1, SOCS2, SOCS3, SOCS4, SOCS5, SOCS6,
SOCS7, SOD1, SORL1, SOX4, SOX7, SOX9, SPAG9, SPDYA, SPHK1, SPI1, SPINK1, SPINK13, SPINK14, SPINK2, SPINK4, SPINK5, SPINK6, SPINK7, SPINK8, SPINK9, SPINT1, SPINT2, SPINT3, SPINT4, SPOCK1,
SPOCK3, SPOPL, SPP2, SPRED1, SPRED2, SPRED3, SPRTN, SPRY1, SPRY2, SPRY4, SPTBN4, SQSTM1, SRC, SRCIN1, SREBF1, SRP9, SRPRA, SRPRB, SRSF1, SSH1, SSPOP, SSR1, ST13, STIL, STK11,
STK3, STK38, STK4, STRA13, STRADA, STRADB, STRAP, STUB1, SUFU, SUMO1, SUMO2, SUMO3, SUPT6H, SVBP, SVIP, SYK, SYMPK, SYNCRIP, SYVN1, TAB1, TAB2, TAB3, TACO1, TADA3, TAF1,
TAF7, TAF9, TAOK1, TAOK2, TAOK3, TARBP2, TARDBP, TATDN2, TBC1D10A, TBC1D7, TBK1, TBX1, TEK, TENM1, TERF2IP, TESC, TEX14, TFAP2B, TFAP4, TFPI, TFPI2, TGFA, TGFB1, TGFB2, TGFB3,
TGFBR1, TGFBR2, THBS1, THBS4, THPO, THY1, TIA1, TICAM1, TIMP1, TIMP2, TIMP3, TIMP4, TINF2, TLK2, TLN1, TLR3, TLR4, TLR6, TLR9, TMEM102, TMEM59, TMF1, TNF, TNFAIP3, TNFAIP8,
TNFRSF10A, TNFRSF10B, TNFRSF11A, TNFRSF14, TNFRSF1A, TNFRSF1B, TNFRSF4, TNFSF10, TNFSF11, TNFSF14, TNFSF15, TNIK, TNK2, TNRC6A, TNRC6B, TNRC6C, TNXB, TOB1, TOLLIP, TOM1L1, TOPORS, TP53, TP73, TPD52L1, TPP1,
TPR, TPX2, TRADD, TRAF2, TRAF4, TRAF6, TRAF7, TRAP1, TREM2, TRIAP1, TRIB1, TRIB2, TRIB3, TRIM21, TRIM27, TRIM32, TRIM39, TRIM67, TRIM71, TRIP12, TRMT6, TRNAU1AP, TRPS1, TRPT1, TSC1,
TSC2, TSG101, TSPYL2, TSPYL5, TTK, TTN, TWF1, TWIST1, TXN, UACA, UBA52, UBASH3B, UBB, UBC, UBE2B, UBE2C, UBE2D1, UBE2E1, UBE2K, UBE2L3, UBE2N, UBE2S, UBE2V2, UBE3A, UBQLN1,
UBQLN4, UBR5, UBXN1, UBXN2A, UCHL1, UCHL5, UCN, UFL1, UHMK1, UHRF1, UMODL1, UNC119, UPF1, UPF3A, UPF3B, UQCC1, UQCC2, USP1, USP10, USP11, USP13, USP14, USP15, USP16, USP17L10,
USP17L11, USP17L12, USP17L13, USP17L17, USP17L18, USP17L19, USP17L2, USP17L20, USP17L21, USP17L22, USP17L5, USP18, USP19, USP2, USP20, USP21, USP22, USP24, USP25, USP26, USP28, USP29, USP3, USP30, USP31,
USP32, USP33, USP34, USP35, USP36, USP37, USP38, USP4, USP40, USP42, USP43, USP44, USP45, USP47, USP48, USP49, USP5, USP51, USP6, USP7, USP8, USP9X, USP9Y, VANGL2, VAPB,
VARS1, VARS2, VCP, VEGFA, VEGFC, VIL1, VLDLR, VPS28, VTN, WAC, WBP2, WDR48, WEE2, WFDC1, WFDC10A, WFDC10B, WFDC12, WFDC13, WFDC2, WFDC3, WFDC5, WFDC8, WFIKKN1, WFIKKN2, WFS1,
WIPI1, WNK1, WNK3, WNT1, WNT10B, WNT11, WNT3A, WNT5A, WNT7B, WNT9A, WNT9B, WWTR1, XBP1, XDH, XIAP, YBX2, YBX3, YIF1A, YWHAB, YWHAE, YWHAG, ZBED3, ZBTB17, ZEB2, ZER1,
ZFAND2A, ZFP36, ZFP36L1, ZFP91, ZFYVE28, ZGPAT, ZNF207, ZNF335, ZNF385A, ZNF540, ZNF675, ZNHIT1, ZP3, ZP4

Gene set: regulation of cellular protein metabolic process
Any process that modulates the frequency, rate or extent of the chemical reactions and pathways involving a protein, occurring at the level of an individual cell. (Gene Ontology, GO_0032268)
Link: http://amigo.geneontology.org/amigo/term/GO:0032268
